# L-type sensillum L3

Organism: Drosophila melanogaster
Source: Alliance of Genome Resources curated wild-type expression

Anteriormost of the relatively laterally-located L-type labellar taste bristles (Hiroi et al., 2002).

Genes expressed here (9):
- Gr22f (Gustatory receptor 22f): (adult stage, in situ reporter) PMID:12362054
- Gr39a (Gustatory receptor 39a): (adult stage, in situ reporter); (adult stage, in situ reporter) PMID:21262465
- Gr59b (Gustatory receptor 59b): (adult stage, in situ reporter) PMID:12362054
- Gr5a (Gustatory receptor 5a): (adult stage, in situ reporter)
- Gr61a (Gustatory receptor 61a): (adult stage, in situ reporter)
- Gr64e (Gustatory receptor 64e): (adult stage, in situ reporter); (adult stage, in situ reporter) PMID:25702577
- Gr64f (Gustatory receptor 64f): (adult stage, in situ reporter)
- Ir56d (Ionotropic receptor 56d): (adult stage, in situ reporter) PMID:25123314
- Ir94e (Ionotropic receptor 94e): (adult stage, in situ reporter) PMID:25123314

Identifier: FBbt:00100071
Parent terms: is a large labellar taste bristle
